Organism: Bos taurus
Source: Gene Ontology annotations
Aspect: biological process
Evidence codes: IBA biological aspect of ancestor

Genes annotated directly (1):
- UPK3A (uroplakin 3A): involved in, IBA

Further genes annotated to more specific terms (5):
AQP7, SLC14A1, AQP9, AQP3, SLC14A2

GO term: urea transport
The directed movement of urea into, out of or within the cell. Urea is the water-soluble compound H2N-CO-NH2.
Identifier: GO:0015840
Parent terms: is a one-carbon compound transport; is a nitrogen compound transport
Child terms with annotated genes: urea transmembrane transport (5)
